Organism: Homo sapiens
Source: miEAA, miRPathDB GO Biological process mature

microRNAs (1):
hsa-miR-16-5p

microRNA set: tRNA transcription
